GO term: N-terminal protein amino acid modification
Species: Arabidopsis thaliana
Database: Gene Ontology annotations
Description: The alteration of the N-terminal amino acid residue in a protein.
Identifier: GO:0031365
Parent terms: is a protein modification process
Child terms with annotated genes: N-terminal protein amino acid acetylation (11); N-terminal protein lipidation (2)
Aspect: biological process
Evidence codes: TAS traceable author statement

Genes annotated directly (5):
- MAP1D (methionine aminopeptidase 1D): acts upstream of or within, TAS PMID:15681659
- MAP1A (methionine aminopeptidase 1A): acts upstream of or within, TAS PMID:15681659
- MAP2A (methionine aminopeptidase 2A): acts upstream of or within, TAS PMID:15681659
- MAP1C (methionine aminopeptidase 1B): acts upstream of or within, TAS PMID:15681659
- MAP1B (methionine aminopeptidase 1C): acts upstream of or within, TAS PMID:15681659

Further genes annotated to more specific terms (13):
AT2G39000, PCAP1, AT5G58450, AT4G28030, AT2G06025, AT1G24040, AT5G16800, AT1G72030, NSI, AT4G19985, AT1G26220, AT1G03150, NMT1
